Organism: Mus musculus
Source: Gene Ontology annotations
Aspect: molecular function
Evidence codes: IEA electronic annotation; ISO sequence orthology

Genes annotated directly (2):
- Atf2 (activating transcription factor 2): enables, IEA; ISO
- Ep300 (E1A binding protein p300): enables, IEA

GO term: histone H2B acetyltransferase activity
Catalysis of the reaction: acetyl-CoA + histone H2B L-lysine = CoA + histone H2B N6-acetyl-L-lysine.
Identifier: GO:0044013
Synonyms: H2B histone acetylase activity; H2B histone acetyltransferase activity; H2B histone lysine N-acetyltransferase activity
Parent terms: is a histone acetyltransferase activity
